# recombinational interstrand cross-link repair

Organism: Sus scrofa
Source: Gene Ontology annotations
Aspect: biological process
Evidence codes: IEA electronic annotation

Removal of a DNA interstrand crosslink (a covalent attachment of DNA bases on opposite strands of the DNA) and restoration of the DNA by a mechanism that involves the exchange, reciprocal or nonreciprocal, of genetic material between the broken DNA molecule and a homologous DNA region.

Genes annotated directly (2):
- MCM9 (minichromosome maintenance 9 homologous recombination repair factor): involved in, IEA
- MCM8 (minichromosome maintenance 8 homologous recombination repair factor): involved in, IEA

Identifier: GO:0036298
Synonyms: recombination-dependent interstrand cross-link repair
Parent terms: is a recombinational repair; is a interstrand cross-link repair
